# PMC5762897-41598 2017 18610 MOESM5 ESM.xlsx-MDA-MB-231 Versus SUM159-MDA-MB-231 Migratory Up-Regulated

Organism: Homo sapiens
Source: Enrichr library Rummagene signatures
Set type: gene sets mined from supplementary tables of open-access papers
Resource: https://rummagene.com/

Labelled up (1257):
AATF, ABCB10, ABCB7, ABCD3, ABCE1, ABHD10, ACACA, ACAT1, ACTB, ACTL6A, ADA, ADAM19, ADAT2, ADD2, AFAP1L2, AHCY, AHSA1, AKAP12, ALDH18A1, ALDH1B1, ALDH7A1, ALG6, ALKBH2, ALYREF, AMD1,
ANGPTL4, ANKRD54, ANLN, ANP32A, ANP32B, ANP32CP, ANP32E, ANTXR1, APEX1, APLN, APOO, APRT, ARHGAP11A, ARHGEF26, ARMC6, ARPC5L, ARRB2, ASF1B, ASRGL1, ATAD2, ATAD3A, ATAD3B, ATAD3C, ATAD5, ATG3,
ATG4C, ATOX1, ATP23, ATP5F1A, ATP5F1B, ATP5IF1, ATP5MC1, ATP5MC2, ATP5MC3, ATP5MJ, ATP5PB, ATP5PD, ATP5PF, ATP8B1, ATPAF1, AURKA, AURKAIP1, AURKB, B4GALNT4, BAG2, BANF1, BARD1, BCCIP, BCL2L11, BDH1,
BEX3, BICC1, BIRC5, BLM, BLMH, BMP4, BMS1, BOLA3, BOP1, BRCA1, BRIP1, BRIX1, BRMS1L, BUB1, BUD13, BUD23, BYSL, BZW2, C1QBP, CA12, CA2, CACYBP, CALM3, CAPN15, CAPZB,
CARD10, CAVIN2, CBX1, CBX2, CBY1, CCBE1, CCDC124, CCDC134, CCDC137, CCDC138, CCDC15, CCDC186, CCDC34, CCDC43, CCDC51, CCDC80, CCDC86, CCN1, CCNA2, CCNB1, CCNB2, CCND3, CCNE1, CCNF, CCT2,
CCT3, CCT5, CCT6A, CCT7, CCT8, CD320, CDC20, CDC25A, CDC42EP3, CDC45, CDCA2, CDCA3, CDCA4, CDCA5, CDCA7, CDCA8, CDK1, CDK2, CDKN2C, CDKN3, CDT1, CENPA, CENPF, CENPI, CENPM,
CENPN, CENPU, CENPV, CENPW, CEP128, CEP131, CEP43, CEP78, CETN3, CFAP298, CFAP45, CFDP1, CGN, CHAF1A, CHAF1B, CHCHD1, CHCHD10, CHCHD4, CHCHD7, CHEK2, CHID1, CHORDC1, CHRNA5, CHTF18, CIAO2A,
CIP2A, CKS2, CLNS1A, CLSPN, CLUH, CMSS1, CNN2, CNN3, COA4, COA7, COL4A1, COL4A2, COPRS, COPS6, COPS9, COQ3, COQ5, COX17, COX4I1, COX5A, COX5B, COX6B1, COX7B, COX7C, COX8A,
COXFA4, CPED1, CPOX, CRACR2A, CROT, CSE1L, CSRP2, CSTF2, CTDSPL, CTNNAL1, CTNNBL1, CTPS1, CTSC, CYB5A, CYB5R5, CYC1, CYCS, DAW1, DBF4, DBI, DCK, DCPS, DCTPP1, DCXR, DDN,
DDT, DDTL, DDX1, DDX18, DDX24, DDX46, DDX54, DEPDC1, DEPDC1B, DHODH, DHX30, DHX37, DHX57, DHX9, DIS3L, DKC1, DLAT, DLD, DLGAP5, DMBT1, DMC1, DNA2, DNAAF10, DNAAF3, DNAJA1,
DNAJA3, DNAJC8, DNMT1, DOCK3, DPF1, DPH7, DRAP1, DSCC1, DSEL, DSN1, DTYMK, DUSP7, DUT, E2F1, E2F2, E2F8, EBNA1BP2, EBP, EBPL, ECHDC3, EDN1, EED, EEF1B2, EFEMP1, EFHD2,
EFNB2, EFTUD2, EHMT2, EID2, EIF1AX, EIF1AY, EIF2B3, EIF3B, EIF3I, EIF3J, EIF3K, EIF4A3, EIF4H, EIF5A, EIF5AL1, EIF5B, ELAC2, ELAVL1, ELFN2, ELP6, ENOX1, ENTR1, ENY2, EPB41L4B, EPOP,
ERCC2, ERCC6L, ERH, ESCO2, ESD, ESPL1, ETFB, EVA1C, EXO1, EXOSC2, EXOSC3, EXOSC7, EZH2, FABP5, FABP5P3, FAM162A, FAM81A, FANCE, FANCG, FARSA, FARSB, FASN, FASTKD3, FAT4, FAU,
FBL, FBXO45, FBXO5, FEN1, FERMT1, FGFR4, FH, FJX1, FKBP4, FKBP5, FLVCR1, FOXM1, FOXN3, FRG1, FSTL3, FUS, GADD45B, GALNT10, GALNT18, GAMT, GAR1, GAS2L1, GAS6, GBP1, GBP2,
GBP3, GCFC2, GCSH, GEMIN2, GEMIN4, GEMIN5, GEMIN6, GFM1, GGCT, GHRL, GINS1, GINS2, GINS3, GINS4, GJA1, GLMN, GLO1, GLRX2, GLRX5, GMNN, GMPS, GNL3, GNPNAT1, GOT2, GPATCH4,
GPI, GPR3, GPRIN1, GPX1, GRB14, GRK6, GRPEL1, GSTCD, GSTP1, GTF2A2, GTF2E2, GTF2H5, GTF2I, GTF3A, GTF3C1, GTF3C6, GTSE1, H1-2, H2AC4, H2AC8, H2AX, H2AZ1, H3-3A, H3-5, HADH,
HASPIN, HAUS1, HAUS8, HCFC2, HDGF, HELLS, HIBCH, HJURP, HMGB1, HMGB2, HMGB3, HMGN1, HMGN3, HMGN5, HNRNPA1, HNRNPA1L2, HNRNPA1L3, HNRNPA2B1, HNRNPA3, HNRNPAB, HNRNPD, HNRNPH3, HNRNPL, HNRNPM, HNRNPR,
HNRNPU, HNRNPUL1, HPF1, HPRT1, HRAS, HSD17B10, HSF2, HSF2BP, HSP90AA1, HSP90AA4P, HSP90AB1, HSP90AB3P, HSPA14, HSPA2, HSPA4, HSPA4L, HSPD1, HTATSF1, HYAL2, ICMT, IFFO2, IFI30, IGFBP4, IGFBPL1, IGSF9,
ILF2, ILF3, IMP3, IMP4, INCENP, ING1, INTS10, INTS13, IPO4, IRS1, ISCA2, ISOC1, ITGB1BP2, ITGBL1, ITPKA, JPH1, JPT1, KANSL2, KARS1, KAT2A, KCTD12, KDM1A, KHSRP, KIF11, KIF18B,
KIF20A, KIF22, KIF23, KIF2C, KIF4A, KIF4B, KIFC1, KLHL18, KNL1, KNSTRN, KPNA2, KPNA3, KPNB1, KRI1, KRT7, KRT80, LACTB2, LAGE3, LAMB3, LAP3, LAPTM4B, LARS2, LAS1L, LDHA, LDHB,
LEF1, LETM1, LIG1, LIMS1, LLPH, LMNB1, LMNB2, LPAR1, LRIG3, LRP4, LRRK1, LRRN4, LSM10, LSM2, LSM3, LSM4, LSM5, LSM6, LSM7, LTV1, LYAR, LYSMD2, MACROH2A1, MAD2L1, MAGOH,
MAK16, MALSU1, MAP6D1, MARCKSL1, MAZ, MBLAC1, MCIDAS, MCM10, MCM2, MCM3, MCM4, MCM5, MCM6, MCM7, MCM8, MDH2, ME2, METAP2, MGAT5B, MIF, MIX23, MKI67, MKKS, MLLT11, MLLT3,
MMD, MMS22L, MND1, MNX1, MOCS2, MPC1, MPHOSPH10, MPP2, MRM1, MRM2, MRPL1, MRPL11, MRPL14, MRPL16, MRPL18, MRPL19, MRPL2, MRPL20, MRPL21, MRPL22, MRPL23, MRPL24, MRPL3, MRPL30, MRPL32,
MRPL34, MRPL35, MRPL36, MRPL39, MRPL4, MRPL41, MRPL48, MRPL50, MRPL51, MRPS12, MRPS15, MRPS17, MRPS23, MRPS27, MRPS9, MRS2, MRTO4, MSH2, MSH6, MT1X, MT2A, MTCH2, MTERF2, MTERF3, MTFP1,
MTHFD1, MTLN, MTSS2, MYBBP1A, MYBL2, MYH10, MYLIP, MYPN, NAA10, NAA11, NAA15, NAA16, NAA38, NAA40, NADK2, NANP, NASP, NAT10, NAXE, NCAPD2, NCAPD3, NCAPG, NCAPG2, NCAPH, NCAPH2,
NCBP1, NDC1, NDC80, NDUFA12, NDUFA6, NDUFA8, NDUFAB1, NDUFAF8, NDUFB2, NDUFB3, NDUFB4, NDUFB5, NDUFB9, NDUFS5, NDUFS6, NDUFS7, NDUFV3, NEIL2, NEIL3, NEU3, NEURL1B, NF2, NFATC3, NFIA, NFIC,
NFU1, NHP2, NIFK, NIP7, NKX2-5, NLE1, NME4, NMU, NOB1, NOC2L, NOC4L, NOL10, NOL11, NOL12, NOL6, NOL7, NOLC1, NOP16, NOP2, NOP58, NOPCHAP1, NPM1, NPM3, NRARP, NRBP2,
NRF1, NRGN, NRK, NRM, NRP2, NSDHL, NSRP1, NSUN2, NT5DC2, NUAK1, NUCKS1, NUCLEOLIN, NUDC, NUDCD2, NUDT15, NUDT16L1, NUDT21, NUDT6, NUDT8, NUFIP1, NUP107, NUP155, NUP160, NUP188, NUP205,
NUP37, NUP93, NUSAP1, ONECUT2, OPA1, ORC1, ORC5, ORC6, OSGEPL1, OTULINL, OTX1, OXCT1, OXNAD1, PA2G4, PABPC4, PAICS, PAK1IP1, PARK7, PARL, PARN, PARP1, PARP2, PARPBP, PAXIP1, PAXX,
PBDC1, PBK, PCLAF, PCNA, PDCD2L, PDCD5, PDCD7, PDE12, PDHA1, PDLIM3, PDXP, PEBP1, PELP1, PER1, PEX3, PFAS, PGAM1, PGAM4, PGAM5, PHACTR3, PHB1, PHB2, PHF10, PHF5A, PHLDB1,
PIF1, PIM2, PIMREG, PIN1, PINX1, PKMYT1, PLAC8, PLEKHA7, PLEKHJ1, PLK1, PLK4, PMEPA1, PNPT1, PODXL2, POFUT1, POLA1, POLA2, POLD1, POLD2, POLD3, POLE, POLE2, POLE3, POLR1A, POLR1B,
POLR1E, POLR1H, POLR2D, POLR2E, POLR2F, POLR2L, POLR3F, POLR3G, POLR3K, POP1, POP5, POP7, POU2F1, POU3F2, PPA1, PPARGC1B, PPAT, PPDPF, PPID, PPME1, PPP1CC, PPP1R14B, PPP5C, PPP6C, PRADC1,
PRC1, PRDX1, PRDX3, PRELID1, PRIM1, PRKAR2A, PRKAR2B, PRKDC, PRKX, PRKY, PRMT3, PRMT7, PROCR, PROSER2, PRPF19, PRPF38A, PRPF4, PRPF8, PRPS1, PRPS2, PRR11, PRSS12, PRXL2B, PSMA2, PSMA3,
PSMA4, PSMA7, PSMB3, PSMC3, PSMC4, PSMD1, PSMD11, PSMD12, PSMD13, PSMD3, PSMG1, PSMG3, PSRC1, PTBP1, PTDSS1, PTGER4, PTGES2, PTGES3, PTMA, PTN, PTPRF, PTTG1, PTTG2, PTTG3P, PUDP,
PUF60, PUM3, PUS1, PUS7, PWP2, PXMP2, QDPR, RABEPK, RABL6, RACGAP1, RAD51AP1, RAD51B, RAD51C, RAD54L, RADX, RANBP1, RAPGEF5, RASL11A, RBBP8, RBFA, RBIS, RBM17, RBM28, RBMX2, RCN2,
REXO1, RFC2, RFC3, RFWD3, RGS2, RIDA, RILPL2, RIMS2, RIOK1, RNASEH2A, ROMO1, ROR1, RPA1, RPA2, RPA3, RPIA, RPL11, RPL14, RPL21, RPL22, RPL23, RPL24, RPL26, RPL26L1, RPL27,
RPL30, RPL32, RPL34, RPL35A, RPL36, RPL37, RPL37A, RPL37AP8, RPL38, RPL5, RPL7L1, RPLP2, RPP40, RPS15, RPS15A, RPS19, RPS19BP1, RPS2, RPS21, RPS23, RPS24, RPS25, RPS26, RPS26P11, RPS28,
RPS29, RPS5, RPS6KA1, RPS7, RPSA, RPSA2, RPUSD4, RRM1, RRM2, RRP1, RRP1B, RRP36, RRP7A, RRP7BP, RRP8, RRP9, RRS1, RSL1D1, RTTN, RUMY1, RUMY2, RUMY3, RUMY4, RUVBL1, RUVBL2,
RWDD1, RXYLT1, S1PR5, SAAL1, SACK1D, SAE1, SAFB, SAFB2, SAMHD1, SAMM50, SAP30, SAPCD2, SARNP, SART1, SCARB1, SDC1, SDF2L1, SDHA, SDHAF3, SDHB, SDHD, SELENON, SELENOT, SEPHS1, SERBP1,
SERPINE1, SERTAD4, SET, SETMAR, SETSIP, SF3A3, SFXN2, SFXN4, SGO1, SGO2, SH3BP1, SHCBP1, SHMT1, SHROOM2, SIGMAR1, SIVA1, SIX1, SKA2, SKA3, SKIC8, SKP2, SLBP, SLC19A3, SLC25A10, SLC25A11,
SLC25A12, SLC25A17, SLC25A19, SLC25A33, SLC25A4, SLC25A5, SLC29A1, SLC35G1, SLC37A4, SLC38A4, SLC7A2, SLF1, SLIRP, SLITRK5, SMARCA5, SMARCB1, SMC2, SMC4, SMCO4, SMS, SNAI2, SNRNP25, SNRNP70, SNRPA1, SNRPB,
SNRPB2, SNRPC, SNRPD1, SNRPD2, SNRPD3, SNRPE, SNRPF, SNRPG, SNRPGP15, SOD1, SORD, SPAG5, SPARC, SPC24, SPC25, SPDL1, SPINDOC, SPR, SPRYD7, SRM, SRRM1, SRSF2, SRSF3, SRSF4, SRSF7,
SRSF9, SSB, SSBP1, SSBP4, SSRP1, ST3GAL4, STARD7, STEAP3, STIP1, STK31, STK33, STMN1, STRBP, STXBP4, SUCLG1, SUGT1, SUMO2, SUMO3, SUPT16H, SUSD5, SUV39H1, SVIP, SYNCRIP, TACC3, TAF15,
TAF5L, TAF9B, TAP2, TARDBP, TARS3, TBC1D30, TBC1D31, TBCA, TBCCD1, TBCD, TBX1, TCF19, TCF3, TCFL5, TCHP, TCOF1, TCP1, TDP1, TDRD3, TEDC1, TEDC2, TELO2, TENT5B, TERT, TEX30,
TFAM, TFAP4, TFCP2, TFDP1, TFDP3, TFRC, TGFBI, TGM2, THBS1, THEM6, THOC7, THOP1, THUMPD2, THYN1, TIMCC, TIMM13, TIMM21, TIMM29, TIMM50, TIMM8A, TIMM8B, TK1, TMA7, TMA7B, TMED8,
TMEM109, TMEM11, TMEM126B, TMEM160, TMEM161A, TMEM177, TMEM201, TMEM238, TMEM64, TMEM70, TMEM97, TMPO, TNS1, TNS2, TNS4, TOMM22, TOMM40, TOMM40L, TOMM5, TOMM7, TOP1, TOP2A, TOR3A, TPI1, TPM1,
TPX2, TRA2B, TRAIP, TRAP1, TRAPPC14, TRAPPC2L, TRIAP1, TRIM24, TRIM28, TRIM59, TRIP13, TRIR, TRMT10C, TROAP, TSEN2, TSEN54, TSHZ1, TSLIG3A, TSLIG3B, TSR1, TSR2, TTF2, TTK, TTLL12, TUBA1B,
TUBA1C, TUBA4A, TUBB, TUBB3, TUBB4B, TUBG1, TUFM, TXNDC17, TXNL4A, TYMS, TYSND1, U2AF1, U2AF2, U2SURP, UBA52, UBAP2, UBE2C, UBE2N, UBE2NL, UBE2S, UBE2T, UBE2V2, UBL5, UBR7, UBTF,
UCK2, UCP2, UHRF1, UMPS, UNG, UQCC3, UQCC5, UQCR10, UQCR11, UQCRB, UQCRC2, UQCRFS1, UQCRFS1P1, UQCRH, UQCRHL, UQCRQ, URB2, UROS, USP13, UTP15, UTP20, UTP23, UTP4, UTP6, VDAC1,
VDAC3, VDR, VKORC1L1, VOPP1, VRK1, WBP11, WDHD1, WDR12, WDR3, WDR5, WDR62, WDR74, WDR76, WNT10B, XRCC2, XRCC5, XRCC6, XTBD1, YBX1, YEATS4, ZBTB18, ZBTB2, ZC3H15, ZFP36L2, ZIC2,
ZMYND19, ZNF106, ZNF367, ZNF488, ZNF608, ZNF618, ZWINT

Study: PMC5762897
